Organism: Homo sapiens
Source: Harmonizome dataset COMPARTMENTS Curated Protein Localization Evidence Scores
Set type: cellular component
Association: protein-cellular component associations by integrating evidence from manual literature curation
Measurement: association by literature curation

Genes (424):
AQP1 UMOD TF TEK CAV1 SLC23A2 CD34 SHROOM4 MLC1 MPDZ CLCA2 SCNN1A SLC29A1 ERBIN SLC26A6 CXADR EPCAM AJAP1 CFTR OSCP1 C5AR2 MYO1C MET DST DSTYK
LDLRAP1 KCNQ4 GNAT1 MUC20 RHCG NOD1 KCNMA1 TJP1 ATP6V1B1 MYO1A SLC23A1 AQP5 RHO IL6R TLR9 PKD2 MARVELD2 TACSTD2 RAB17 CLDN4 BMPR2 AQP2 SLC22A6 ERBB2 ANXA13
EZR VANGL2 ATP1A1 PTH1R TRPC4 P2RY12 EGFR SLC22A5 GNB1 GPIHBP1 SHANK2 ATP1B1 PROM1 ERBB3 ANK3 SPTBN5 ANK1 B4GALT1 SLCO1B3 CAV2 ATP6V0A4 AKAP7 FLOT2 CAVIN3 CAVIN1
ANK2 CAVIN2 FLOT1 ABCC2 CIB1 ATP6V0D2 HYAL2 CLN3 CRB3 CRB1 SLC34A2 FRMPD2 KIF18A CASK EHD2 RAB14 DLG1 SLC46A1 SLC26A4 CBLIF MAL2 CYP4A11 PDZD11 RHBG SLC7A8
SLC7A5 CHRM3 JUP SCARB1 NHS NOS3 DPEP1 SLC67A1 MEGF10 ARL6 SLC4A4 SLC4A1 BEST1 SLC11A2 PACSIN2 DLC1 MAP7 P2RX2 TTC8 KCNJ4 MAPK3 MAPK1 SLC22A8 PKHD1 CLDN19
ATP8B1 CRIPTO SLC17A3 MGAM ATP7A DPP4 CEACAM5 SLC3A2 GPR143 CYP4F2 SLC30A5 SI MUC17 LIPE SLC14A2 DUOX1 C5AR1 BBS2 LCT PTGIS BBS1 NAALADL1 BBS9 AQP3 MAL
SLC22A11 TMEM67 SLC29A2 BBS7 PFKM SLC22A12 PATJ HCK TCIRG1 SLC22A9 PARD3 TGFBR2 MSN HEPH CA4 OCLN CYP4F12 IRS1 SCN5A SLC22A13 OPN1MW2 GUCY2F GUCY2D GNAT2 CUBN
SELE S100G NAIP GNGT1 SLC12A2 SLC12A3 SLC12A6 SLC9A1 PODXL STXBP3 TMEM17 ATP2B4 TMEM114 CNNM2 CADM1 KCNQ1 STK39 SLC2A1 SLC2A5 NEDD4 SHROOM2 RANGRF BST2 TMEM231 HSP90AB1
PDE6G PDE6A PDE6B SEPTIN2 BBS4 SLC26A9 SLC26A7 MTDH BSND ENPEP ENPP1 SRC PTPRO SLC4A11 CD300LG ERBB4 GUCA1B GUCA1C GUCA1A P2RY4 P2RY1 PLVAP SLC16A10 LPO AP2A1
SLC6A20 SLC22A4 KCNJ10 TGFA NAPEPLD LRP2 SLC40A1 ABCA4 LRP8 PLET1 CDH17 NKD2 OPN1LW OPN1SW NRG1 INSR THY1 SLC34A1 DHRS3 ARL13B PKD1 ITGB4 PDGFB OPN1MW AMN
STX2 PTCH1 MUC13 STX4 PALM ITGA6 SLC27A5 ITGA9 PDGFRB F2R STX3 ATP6V1E1 CDH13 DISP1 GRK1 ADRA2A MTCL1 HDAC6 KCNN4 MYOF ADAM17 ABCG8 FZD6 SLC34A3 USH2A
MUC1 ABCG5 PSEN1 PSEN2 SHANK3 AKAP6 JAK2 SHROOM3 EMP2 SLC9A3 CLDN8 CDH16 AMOTL2 NOX4 KNCN LZTS1 AMOTL1 CD44 MIP CD55 F2RL2 ADAM9 PRKCI PRKCZ ATP12A
LHFPL5 CD46 CDHR1 CDH15 PHLPP2 CLDND1 LIN7A SCRIB ACY3 RAB27B RAB27A ANO1 KCNA1 KCNA5 SLC22A2 GJB6 SMPD2 TRPC1 ADGRG2 DAG1 UPK1B OTOA UPK2 PDPN PIP
DAB2 SLC12A1 KISS1 DSP PRPH ATP2B2 CHRNA7 SLC10A1 IGF1R FASLG SLCO2B1 CNGA3 SLC4A2 SLC4A7 CNGA1 SLC22A1 ITGA3 ARRB1 DDR2 CACNA1C CACNA1H TSPEAR SLC10A2 CBL ATP1B3
ATP1B2 DSG2 PTK2 PRICKLE2 ADRB2 EPS15 KCNE4 NUMB FXYD2 TSC2 MTTP CTNNB1 ABCA7 SSTR3 PRKAA1 GNAT3 CACNB3 HPGD PDZK1 TJP3 SMO CA11 OXTR CA9 VAMP3
SLC39A5 SLC39A4 TRPV5 ATP1A2 CLCN3 CA2 FN1 STC1 DSG1 SLC13A5 IGFBP2 ABCG2 CDH1 KCNK1 SPTBN2 CAV3 NHERF2 GP2 CTNNA2 AQP4 CLDN7 AQP8 CLDN1 AQP9 SLC4A10
ADORA1 CLTB NHERF1 CHRFAM7A GJA1 CDH2 ROM1 AKR1A1 SLC26A5 TRPM6 SLC26A3 SLC8A1 ATP6V0D1 SLC5A1 ST14 UPK3A CYBA HMOX1 ABCC4 CD9 FZD3 ATP6V1A MYO7A ARRB2

Gene list: plasma membrane region
A membrane that is a (regional) part of the plasma membrane. (Gene Ontology, GO_0098590)
